Organism: Homo sapiens
Source: Human Phenotype Ontology gene annotations

Genes with this phenotype in their diseases (1):
- DDX59 (DEAD-box helicase 59): Orofaciodigital syndrome type 5 (ORPHA:2919, occasional)

Phenotype: Ectopic accessory finger-like appendage
In contrast to forms of polydactyly where the supernumerary digit (this can either be a rudimentary or a completely 'normal' digit) is either located postaxial (on the ulnar side of the hand, next to the little finger), preaxial (on the radial side of the hand, next to the thumb) or mesoaxial (somewhere central, between thumb and little finger), a supernumerary digit may also be placed ectopically, meaning anywhere else except post-,meso- or preaxial. In the literature this is sometimes referred to as Disorganisation-like Syndrome (OMIM223200).
Identifier: HP:0010441
Parent terms: is a Hand polydactyly
